AGFG2
Homo sapiens, miEAA, miRTarBase mature

microRNAs (9):
hsa-miR-17-5p hsa-miR-93-5p hsa-miR-519d-3p hsa-miR-20b-5p hsa-miR-20a-5p hsa-miR-106b-5p hsa-let-7b-5p hsa-miR-324-3p hsa-miR-335-5p
